Prefrontal_cortex (part 2 of 2)
Homo sapiens, Enrichr library Jensen TISSUES

Set type: genes or proteins expressed in a tissue or cell type
Resource: http://tissues.jensenlab.org/

Genes, continued:
ANXA5, PID1, ZNF511, SLC25A22, MYO6, QSOX1, TEX35, LRSAM1, GABPB2, DOK5, MRPL47, CYB5R3, TCEAL3, SLF1, IER5, PRRG1, MYRF, NR1D1, PIANP, LEMD3, PYCR2, ZNF692, NPAS3, UROS, FRY,
TMPRSS15, BIN1, UROD, ZC3H4, PPIB, GABRA2, ZMAT3, HSPA1A, RPL17-C18orf32, AP2S1, MGLL, TPRN, ATP5MG, SCRG1, TUBG2, PRR7, TRO, THAP7, TBKBP1, TMEM140, PSMA5, DNAJB2, ICE1, MRPL45, ISOC1,
LRRFIP2, CCDC73, APBA2, RBMS1, RACK1, CELF2, IPO13, WNT10B, CLDN5, MSRA, C11orf68, TOGARAM1, RNF167, PSMD14, ANKRD36BP1, NEDD4L, EIF3F, PER2, ACOT8, AKAP11, CNPY3, CSTPP1, MT1M, FAM174C, MTSS1,
ZNF641, MON1B, ANP32A, TMEM144, SMOX, HSPB1, FAM107A, URI1, TSC22D1, MADD, RPS29, UBE2Q2, OSBPL8, TCF12, GLT8D1, PI4KB, TBX21, AEBP2, MYRIP, PRRC2B, PRKAR2A, CTSF, SMDT1, CENPBD1P, RXRB,
STRA13, WDR55, PHF24, ARF3, METAP2, FOXJ1, PHIP, GTPBP4, APOE, PLEKHG5, RPL36A, CAPZB, ATP5MC3, WASHC3, USP11, RPS28, DOHH, BAALC, EPS8, MTIF2, ZFP36, RLIG1, FAM169A, DBP, SLC37A3,
SPIN1, NRIP1, SDC4, SUMO4, MPHOSPH10, H3-3A, FGFR3, STAP2, SNAP25, CNOT9, TXNDC17, LHX8, GAS6, PLAAT3, SLC39A4, INSR, ZFYVE16, POLR2E, LRRFIP1, GNPTG, POGZ, VPS4A, TAF7, TPBG, RNF111,
NCOA2, SUDS3, MFGE8, CTNNB1, NBL1, PKD2, PEG3, UBTF, NDEL1, PREPL, DGKE, MYH9, UBXN2B, SOX9, EIF1AX, SLC35E2A, LAMC2, PAK3, IQSEC2, FAM53B, ARL13A, PSMA3, LUZP1, SLC35A2, HMGB2,
EOMES, BORCS6, MECP2, COMMD7, SNRPA1, MCCC1, PYGO1, RPL36, TRAPPC12, SYN1, FLRT2, LHFPL6, WASHC4, CNNM1, NUCB2, HSD17B4, DPP7, ME3, ARFIP2, PPP1R3B, EVL, AKAP12, RBBP8NL, NDE1, UBE2F,
UTP23, GALNTL6, CAT, DDX39A, CLDND1, RB1, ETS2, RARS2, PDSS1, MFRP, SUMO3, VPS26A, MPDZ, KTN1, CCNH, CYP51A1, NET1, GOLGA7, HSF4, REG3G, SLC25A4, ATPAF1, UBA6, PIP, DNAJC25,
CCND3, CDC20, STK40, FBXO34, CAPN7, COA4, GPX3, TXNRD1, DPP8, AMY2B, KHDRBS1, GRAMD2A, NDUFA9, SEL1L, ZNF148, CDKN1B, ZFAND4, KCNB1, RBMS3, AUH, CADM3, TRPS1, PIK3C2A, WWC1, ARHGEF25,
DEK, EXOC3, ARHGAP35, BROX, RPL41, ARMH3, RHOA, CTTN, NRDC, COPG1, SLITRK5, APTX, RAN, TRAF4, DBNDD2, PFDN2, KIF27, MCF2L, SPATA31G1, PPIF, CFDP1, GALNT2, UPK3B, SARAF, GRIPAP1,
LARS1, GLRX, G3BP2, CAMK2N1, MMP19, CUTA, MAP3K12, AQP4, GNAI3, SREK1, TMEM163, TADA3, TACC1, DUOX2, CEP104, LAMA5, NFYB, AK1, ARIH2, TRIM51, SARNP, MIF, GRHPR, ADGRL3, MTOR,
ATG9A, TMX4, GLS2, DNAJB1, FIG4, PNPT1, SERPINA3, ECH1, CA11, STAT5B, RBM5, PRKAG1, CHGA, DCN, KIF21B, OMG, MCAM, ZC3H11A, SLC25A18, PCSK2, PLXNA2, NISCH, ZNF721, PCDH12, COMMD9,
EIF3I, HNRNPA0, ZC2HC1A, TMEM222, SLK, SACS, CLEC3B, ZFAND5, CAPRIN2, RAB6C, EIF4H, SDHAF4, SNRNP27, UBA2, PCSK1, PRDM2, REPIN1, PKP4, DUSP26, SPINT2, EPHA4, CAMK2G, MRPL20, LZTS3, SCAF8,
KIDINS220, TM2D1, MUC3A, PIP4K2C, CORO7-PAM16, COG1, BLVRB, AATF, C1orf35, CCDC50, CAPN1, PTPRN2, ADNP, MRPL15, RPL18A, GDPD1, CS, STAB2, COL16A1, MYO9A, RPS9, ISY1, WDR19, MAPK8IP2, DENND2B,
TIMP3, COLGALT2, KDM1B, VGLL4, SESN1, CLK4, GAB4, ABITRAM, TMEM178A, ZNF302, SLC7A8, TMEM80, MTARC1, RNF114, RGS20, RPL18, WDR13, CD2BP2, CRY2, TMTC3, BRD3, BTBD10, PYGB, MAP2K5, ZNF292,
HNRNPA2B1, GTF2F2, PHF1, CEP170, IPO9, ASAP3, ZNF415, FRG1, LBX2, EEF2, NUDT4, HSPE1, RPL35A, TERT, FADS2, EDIL3, GSK3A, KRTAP4-2, RB1CC1, UQCRC2, ARHGDIB, AK2, NAPA, IDH1, TICAM2,
DUSP1, JTB, PEX5, LYSMD2, SCPEP1, TSEN34, MPC1, ATP6AP1, TMEM130, PFDN4, APLP1, LIMS4, NCDN, MAST3, GCOM1, DRAM2, FAM168A, GRM3, FXYD7, EIF3H, SNRNP48, KCNQ2, ATP6V0B, PLOD3, SRP9,
ZNF236, SEMA4C, MTIF3, RNF31, APEH, LMBRD1, MSMO1, EFEMP1, FERMT2, ST6GAL1, RER1, ENOSF1, NONO, WDR45, SLC18B1, NUDT11, RNF4, ACSL1, FUT7, GET1, AZIN1, CCT8, ELOF1, TMEM50B, TRPT1,
LTA4H, PTP4A1, TP53BP1, SC5D, NAT10, SNX22, NADK2, AASDHPPT, GOSR1, CRMP1, EZH1, DNMT1, AC115618, ZNF595, FGF13, EGFLAM, TMEM9B, GNL2, PLPPR4, ARHGEF9, PURA, DNTTIP2, CKMT1B, NRXN1, PRKACA,
SPARC, ERCC3, MCL1, RPUSD3, PAFAH1B1, CALD1, SP8, PRXL2B, ABCC1, TXN2, PPP1R12A, KCNJ6, ZFP69, CIAO2B, GIMAP7, MMGT1, SLC2A1, MATR3, ACIN1, ATXN7, SBNO1, CAMLG, FOLR1, PINK1, EFHD2,
PIH1D1, XPO1, TRAPPC3, EIF2B1, PIWIL4, PFKFB4, AKIP1, SLAIN1, ATRNL1, PHC2, RABL2A, NDUFS8, PSMB2, RPS14, PRDM11, ME1, DIRAS2, TMF1, UNC13B, SLC25A36, PPP3R1, OGFR, TMEM150A, MTMR9, EMX2,
PSRC1, RXRA, CCDC91, CAPRIN1, ATP5MJ, ALKBH5, FTSJ1, CAPZA1, DR1, PPARGC1A, SFXN3, SHARPIN, RPL34, COMT, TMEM134, MAGEF1, RTN1, ENY2, ACY1, SFSWAP, TENT4A, TMEM106B, HCLS1, UGT8, PIK3R3,
HMBOX1, ATP6V1F, ABL1, HLA-DRA, PXK, ANGEL1, KCTD1, SYT14, ITGA7, SPTAN1, CD320, TSPAN13, MTMR6, MAST4, RPL5, AAR2, CTDNEP1, MBP, NDUFB6, USO1, ANKRD28, ZNF786, MYCBPAP, R3HCC1, NAV3,
CHMP2B, IL18BP, PIGV, USP14, SCG2, TIMM44, ZNF521, RNH1, ADCK5, VCP, MAOB, UBL4A, TNRC6B, STX17, SACK1A, TRIP12, PABPC4, CRTC3, COPE, SLC38A10, UBN1, NOL11, LPGAT1, FADS1, POU3F2,
ARHGEF12, GTF3C2, TM6SF2, CMPK1, SRSF6, PC, KRIT1, ARAP2, MRPL52, GNPTAB, NPEPPS, AZGP1, PAQR4, HERC2, ANLN, NABP2, XPNPEP1, ADAR, ZFPM2, WLS, LASP1, AP5S1, TOLLIP, ZBTB22, DKC1,
H1-0, CCDC148, TNRC6A, MED10, ATP6V1D, COX11, AKR7A2, RPLP2, ASTN1, LONP1, SNRPB2, IRX3, CSRP2, SRP19, CTBP2, RIN1, STMN1, LIN7B, PSEN1, C1S, ABI1, MPV17L2, GRSF1, HERC1, COL6A1,
SNX25, DCTN3, SMG5, USE1, DPM1, TMEM14A, ASPH, UBP1, ACAA2, SOCS3, CAMK1, GPRC5B, MBIP, HMG20A, CDK11A, VMP1, CD302, DDX39B, COG6, FGFR1OP2, SENP6, OR52K1, RAB35, FBXL12, POLR2F,
RPL19, GGNBP2, TMEM44, CNIH2, SEPTIN4, MAP3K4, NAA50, CETN2, ZNG1F, TMEM183A, RGS4, DNAH6, TXNL4A, IGFBP6, HOXC8, ADCY5, DMRT2, PLAAT4, RHOBTB1, SRSF7, RAD23A, DRC1, FARSA, SASH3, SFXN5,
ANK3, ACVR1B, DYDC1, CDK18, TTC3, ZFR, HPCAL4, HNRNPA3, AKAP10, SLC8B1, CELSR2, CDK5, ABCA3, SEMA4A, AMT, TAF15, ZSWIM8, BLTP3B, RND2, KIFC3, RCAN1, UQCRC1, RRBP1, GRK6, ANAPC7,
NAA20, PCBP1, REEP1, ATP2B1, MIIP, ZNF536, NPTX2, C9orf85, HTR6, SEC14L1, PRKDC, TET2, UBE2E3, ZEB1, HDAC1, CIAPIN1, ARHGAP44, ENPP2, GAS2, MORF4L2, SCG5, YME1L1, ARL4D, TOMM20, BUB3,
TLK1, ERG28, EIF3L, CAVIN1, CCDC90B, HSPA8, ITGAE, VPS35L, PKHD1L1, ZNF181, EIF4E, CRIM1, UGP2, ING3, KBTBD11, TFAP4, PFKP, TRIM8, MSH5, NR3C2, DDX24, PIGP, KMT5C, LSS, SLC23A2,
IGFBP3, GFAP, RTN3, UQCRFS1, HSPBP1, FBXL3, CD46, SAMD10, NIBAN2, SLC18A2, ZDBF2, COX6A1, LILRA4, IFNK, KGD4, PPP2R5E, TSPYL5, TIMP2, RABL6, NT5C2, ADI1, CLINT1, MIB1, EIF1, SLC39A6,
UNC50, RBM25, U2SURP, H1-10, ACTR3, FAM162B, JUND, WDR59, NUCLEOLIN, ANP32B, CACNB3, HK1, WDR77, GBP4, SNRNP40, LPL, PPM1H, GOLM1, BOK, TLCD3B, RTN4, ANKRD27, RTKN, IFI30, ANK2,
RAB2A, SF1, RBM8A, ZNF823, GAREM1, NCAN, KIF5C, KPNB1, CSNK1G2, SLC12A7, HSP90AB1, CFAP206, PRPF38A, GRB10, EIF3D, CCND2, PPM1F, PRICKLE1, TSPYL2, RPL4, MAP4K4, BTBD8, ATP5F1A, TMEM59, SF3B3,
EIF4ENIF1, POMGNT1, CASKIN2, RAPGEF5, KIAA0319L, MOSPD3, FBXO8, P4HB, NDUFS6, DEUP1, HRAS, HLA-DMB, NIPAL1, GRIA1, MT4, SREBF2, MT3, ARHGEF17, ZMYND11, TFF1, ARL6IP4, GSTP1, IGFLR1, CPOX, FYN,
DUS2, SLC40A1, WDR45B, RGCC, MACROH2A1, SERPINF1, PGAP4, H4C3, RBM22, GOLGB1, STXBP1, BCL2L1, ELAPOR1, FAM153A, DYNC2I2, PARL, CEP128, SNN, SPAG8, RGS3, SLC44A3, INPP5A, MSANTD3-TMEFF1, PSAT1, HSPH1,
RETREG2, CHID1, MGAT1, RANBP6, PSMD3, TIAL1, GLG1, MARS1, ZNF624, CLEC18C, ANKHD1, FKBP1B, SNX27, RPL37A, SOBP, PPP6R2, SETD3, FLNB, KLHL26, ATP2B4, TMEM123, PLXND1, DGUOK, SYNGR3, USB1,
NUTM2F, SLC4A8, FAM32A, PIK3IP1, BRD9, NOP10, MPC2, RIMBP2, RSPH10B2, FOXO1, RNF13, MED13L, METTL9, CTIF, PDLIM5, ALDH3A2, ZFHX4, RPH3A, PCSK1N, COX5B, PLPP3, RPS19, KDM5C, NFIC, UBE2V1,
ALDH5A1, PLEC, RTRAF, AQP6, DYNLL1, UAP1, ZNF212, CCDC157, TMSB4X, DGKB, KRTAP3-2, NCAM1, MYO7B, KIFC2, SCO2, UPF2, ZBTB20, MACROD1, MCCD1, PRPF6, CSNK1E, RCHY1, NOL6, SMARCA4, CLPP,
SUSD5, PEX16, ADGRF5, RBMXL3, MIR9-1HG, DYNLT3, SERF1B, PLXNA1, KLHL38, RSPH10B, OTUB1, PIGR, ZDHHC7, PSMD11, METTL21A, SULT1C3, RANBP2, IFT57, C1orf56, STRN4, TIGD7, CD164, SLC39A1, FUZ, ZIC1,
PYM1, DYNLT1, ALDH1A1, ACAA1, RGS6, F8A2, DRC4, MAGED2, PTRH2, NBEA, PAGE3, RAD52, GLOD4, KCTD12, ROBO1, WDFY3, NNT, JCAD, XPA, RNMT, EIF2S1, DHCR24, S100A1, HORMAD1, DCK,
GOT1, EIF2AK3, RAP1A, LRRC8A, DDX56, POP5, SHISAL1, LMTK1, FOXN3, FYRD1, MTRFR, CDC16, GLRX2, RING1, PSMF1, WWP1, ATP6V1H, TIMM17A, PEF1, SRM, C2CD2L, PRKACB, ZNF554, NOTCH2, RPS27A,
CHPF2, PCNX2, CHRM3, DMXL2, ZNFX1, USP33, SLC6A8, DDX54, CNPY2, FGF1, SUCO, MYCBP2, TERF2, NKIRAS2, CDC37, LMOD3, INO80B, BLTP1, TCAF1, RUSC1, SLC15A4, NOTCH2NLA, DSEL, TIRAP, CLIP3,
NCALD, ZNF670, CDC123, TCEA1, DRG1, SH3BP5, MAP2K4, ZMYM2, EEF1B2, SERPINI1, CSNK1D, NUDT12, ESRRA, OCA2, BIVM, SEC31A, PFN2, MYBPC1, B3GAT2, RTCB, MAN1A2, HELQ, NDUFB5, TUB, PPP4R3A,
ZFAND6, GPR137B, PCMTD2, AKAP17A, SLC6A1, KCNS1, LCN8, DDX47, HDDC2, FAM50A, TBC1D9, METTL26, PABPN1, MFSD2A, PCDH11X, BTBD3, DUSP3, PRRT3, WBP4, RSPO2, SPAG17, FUT9, RPS23, TMEM87A, FANCL,
ABLIM1, CNBP, MLC1, COPB1, HLCS, LOC101060037, PPP1CC, TUT1, NADK, LARP1, GET3, CSK, WASHC2A, C6orf62, RNF187, NGLY1, BICD2, ANKRD16, TLK2, MACF1, EXOC1, POGK, RAB3A, CRTAC1, WDR26,
TUBA4A, FTO, VGF, PSMD2, SWAP70, LARP7, AMZ2, BASP1, PPP2R1A, ZBED5, PHPT1, NDUFA12, THUMPD1, TRAPPC14, NPLOC4, LIPI, IFNGR1, ACTR1B, TRIAP1, XPO7, SRP68, GINM1, ASL, CEBPD, SCD5,
SLC1A2, RPL14, LCN2, RABGAP1L, CDRT15, CIT, TMEM165, YWHAH, MRPS35, TMEM18, SPG21, MYDGF, AGPAT5, RBM23, POLR3H, ZDHHC11, METTL14, EPHX1, ARPIN, PAIP2B, PRDM4, EPB41L3, TIGD5, SUPT6H, HCFC1R1,
PTPN6, COBL, HNRNPL, ANKRD42, S100A10, AMY2A, PITHD1, PADI1, DHCR7, GAREM2, PI4KA, TESPA1, SCN1A, MRPS25, CYTH1, RBFOX1, MAN2A2, AHCYL1, PCMT1, DHRS3, TARDBP, EXOC7, IFNGR2, EFNB3, BDH2,
CYB5R5, CLSTN1, SRSF1, KCNAB2, PEA15, SAR1B, STAMBP, ATP6V1G1, TMEM117, FOXG1, VPS39, TRAPPC2, TRAPPC2L, CMC4, C3orf18, PIAS1, ITPK1, HDHD5, ANKRD35, DMWD, BRINP1, CKMT1A, CYP27A1, ATG13, PTS,
NDUFA13, CTNNBL1, FGFR1, TPD52L2, RAMP1, PALM2AKAP2, PSMD1, SSR2, IRAK1, KDM3B, FAM89B, FRMD8, OXR1, COL4A2, CUL3, TMED5, ZSCAN18, MYL6B, ABHD18, IMMP2L, TRAK2, TCEA2, GATM, LAGE3, WASF2,
PDIA5, PPIG, ATP5F1E, ABHD17A, USP1, ZSWIM5, CDK10, CHMP4B, TMEM254, PAK4, SF3B1, VTI1A, CASP9, SPG7, ARHGAP33, ESYT1, DAPK1, ZNF607, RPL11, BMERB1, ANKMY2, VBP1, SECISBP2L, PLTP, CDO1,
PDCD6, SH3KBP1, FKTN, GEMIN5, DGKD, DHX15, AP2B1, BLCAP, HIVEP2, GAB3, SH3GL2, SLC5A3, TRIM27, IRGQ, RIMS3, CSGALNACT2, PSME3IP1, PLK2, APOD, PDGFRB, TIMM21, GAD1, UQCR11, FXR1, SUCLA2,
UBE2N, DSTN, MAP3K7, SEMA3G, MNT, TBC1D17, PGAM4, MRPL14, JSRP1, MBNL1, PRDX2, OLIG2, TIGD4, GOLGA3, GABARAP, TMTC4, MSRB2, RBM7, PON2, ATN1, ZDHHC19, PIN1, FDX1, HECTD3, BPTF,
LRRC58, KIAA0930, DFFA, TACC2, ARL2BP, PGK1, EEIG1, ATP13A4, DYNC1I2, NDRG4, RBM6, PRAM1, C2CD2, ST6GALNAC5, SBNO2, DPH1, ZNF326, DDX55, GNPDA1, AFF4, HAX1, EIF4G1, ANKAR, BEND5, PSMG1,
SRI, AGL, DHX16, CHD5, NEFH, PPP2CB, NOTCH4, ATP2C1, SLC48A1, KIF1C, LMAN2L, PAAF1, FNBP4, NDUFA6, ARPC4, LYST, TIMM13, NDUFS4, TXNL1, ILKAP, RPL22, IFI35, COMP, CIZ1, TMIE,
PLCXD1, FAM20B, ZNF76, SIN3B, NUP43, DCXR, NDUFS7, PGAP2, ESRRG, CRYZ, GMPS, SYT4, BEX4, SRRM2, SAP18, PLA2G4C, CCNL1, CA4, NIT1, PITPNC1, ATP1A2, TMOD1, SLC4A1AP, UTP14A, BICRA,
CD63, ITM2A, POLR2L, NME4, ARRDC1, RGMA, QARS, LIF, CHCHD3, ATOSA, CREB3, TCF20, ISL2, UBE2Q1, PJA1, DYNC1H1, EHD4, G6PC3, MRPS26, NME7, SPATA9, IQSEC1, HECA, SSRP1, SLC66A3,
GPS1, ADAM32, XRCC1, CCNI, PHF11, EIF3E, RALY, SRSF3, N4BP2L1, CRYM, SATB1, CBX5, ANP32E, ZNF669, RNPEP, CHERP, MAP1B, HNRNPH3, SMAP2, ZBTB18, ATP8B4, MRPS27, RPL30, NAP1L4, ERGIC2,
MMADHC, DENND4B, FMN1, AKR1B1, HNRNPAB, WNK4, KLF2, ARPC2, ELOVL5, GSDME, WSB2, PDGFC, KIF13A, CTSL, H3-5, ATG3, RO60, CSRP1, SMARCC2, ATXN2L, SARS1, MYO1D, RIPOR3, DDB1, WAC,
ZNF546, LRR1, GDE1, FKBP1A, VPS13A, SCN3B, TSGA10, FKBP4, HMOX2, ZMPSTE24, LRRTM2, TBC1D9B, RHBDD3, NSL1, KHDRBS3, BRWD3, H2AZ2, APOO, COX5A, CCDC85B, CEACAM19, WBP2, RPS21, NKRF, PPP2CA,
KLF7, NLGN1, RPS6, MPPE1, MYH10, RPL10A, CCDC92, XPO6, WDR48, GDI1, MOB1A, MKRN1, NDUFB2, TAFA4, TSLIG3A, AEBP1, KLF9, KAT6A, SDR39U1, RAP1GAP2, EHBP1, B3GNT1, LAMA1, MRPL41, EPRS1,
DNAJA1, TBPL1, LSM6, TBC1D10A, ALAS1, HTT, PEG10, KLHL9, ATXN1, ADAMTS1, BTBD1, DYNC1I1, RTL6, S100A13, STK39, CHCT1, TDRD9, CHRDL1, FSTL1, SNX13, LZTFL1, ABCC5, LAPTM4A, CNOT1, LSG1,
IGFBP4, TRIR, DUSP6, AKIRIN1, ATP6V0C, OTUD3, ANXA7, MANF, PKM, MRPL53, CAMK1G, CRLF1, ABCG2, NAAA, NMNAT2, TBC1D14, NT5C3B, ZCCHC14, VAT1L, CDC25B, UBE2L6, NLGN4X, VTI1B, FHL1, RAB6B,
MAPK9, SNHG32, PSAP, ALG13, MAGOH, FNBP1, IRS2, IDS, GATD3, MAGED1, TMEM204, APOL2, NSA2, MKNK1, ABCE1, TEDC1, PPP1R16B, AGAP3, MRPS5, DTD2, SANBR, GGA1, SPIN2B, PANK3, RPS6KA1,
ASXL2, RPS3, PPP3CB, ITM2B, TGM7, MYL12A, GLI3, MARCHF4, FBXW7, PLPP1, TIAM1, AKAP8L, SOD2, TRMT61A, AP2A1, PHF3, CLASP1, KRT8, PAM16, LIN28B, HECTD4, SLC3A2, PPM1B, SLC17A7, PUM1,
SSX2IP, PLLP, RAP1GAP, CALM2, JUNB, HEY1, SCN1B, MTUS1, SH3GLB2, ACAP1, TFDP2, SPRYD3, NPTXR, ZNF12, NIPSNAP2, MRPL28, ENTPD4, ITGAV, PRSS48, OPALIN, NACC1, NOLC1, CCT6A, SPCS2, CTDSP2,
ADH4, REXO1, NGDN, MGST3, SPNS1, INPP4A, ACTA2, SUGP2, OR10G7, TSC22D3, EPAS1, CRBN, ZNF219, SDHC, STX10, DMGDH, TAF9, CLUH, SNX5, SCLT1, PRPF31, MRFAP1L1, YPEL1, KCNH3, DPY30,
RAB8A, EIF4A2, PHKA2, PSMB6, ZMIZ2, NARF, LAMP1, CLK2, ITPA, DDAH1, HNRNPD, MDH1, GABBR1, LSMEM2, DDX1, SNX32, PCNP, ITGA5, ERV3-1, IWS1, HADHA, BCR, MLX, CSNK1A1, HDAC2,
MTHFS, TMEM263, SUSD4, ARMC6, RIOK3, RAB5A, NBR1, SGIP1, ARMCX6, NUDT9, PER3, PCDH8, HMX1, PDZD9, PLCD1, RASEF, SSH1, GPX1, A2M, GYPC, MAP2K3, NAGPA, TATDN1, KCNAB1, PNRC1,
CNIH1, RUNDC3B, MEF2D, RFK, VDAC1, RCBTB1, COX7B, CHRNB2, TMED10, LSM4, PLXNB1, PPP1R2, ATP5PF, TM9SF3, TCEAL1, NXPE1, GADD45B, CHPF, HMGCL, PAICS, CHST15, TECRL, YY1, SCAMP5, GNAS,
TCF7L2, LRRC8B, UBE2E2, ABI3BP, RAB26, ELMOD3, APPBP2, DCLK3, DYNLT2, PRPS1, DESI1, PPP1R1B, COX7A2, CKB, DDX53, H2BW2, HDLBP, MRPS18B, TARS1, HSPA9, TCF7L1, UBR2, GANAB, SEPTIN11, APBB2,
TPM1, TJP1, SF3A3, GIGYF2, IL17RA, ZNF451, HAMP, STAT3, POC1B, SLC25A6, RAB11FIP2, NAP1L3, PPME1, PSD2, CANT1, NACC2, ZMYND8, DHX32, ATP8A2, MAPK8IP3, SETD9, CAMKK2, CGGBP1, LYRM9, DYDC2,
NDUFB8, TFEB, EIF4A1, RASGRP2, SYCP3, ZRANB2, CCDC83, NDFIP1, ANAPC15, TUBA1A, ETV7, ZNF354C, LSAMP, SLC8A2, CSF1R, NOP53, MAP4K5, DHRSX, ADD2, NUP133, PPM1G, SLC1A3, TAF11, ZMIZ1, MYH14,
ACTR2, H2BC21, CHD9, DAAM2, THOC7, OXA1L, CRIP2, FCGRT, MTA1, RAB5C, POU6F2, ADORA1, RUSC2, ZNF574, EFCAB14, CTBP1, GINS2, NFIB, TUBG1, TMEM128, ABHD14B, EGFL8, PPP2R5D, ANXA6, UBA5,
PLEKHA1, R3HDM4, CBX1, ADAM9, PCDH7, ATG2A, TMEM68, DDX42, PER1, MED15, LARP4, DNM1, FOLR2, BCAT2, TMEM14B, FA2H, EHD3, RBM26, TERF1, KCND3, STEAP3, MOAP1, EFTUD2, ZNF146, PTPRU,
B3GNT4, TXNL4B, UBE4B, TCTN3, TMEM147, C14orf39, ACOT13, ANO8, MX1, H2AC25, SMYD2, PIP4K2A, TFDP1, CNPY4, VPS51, RTBDN, CUX1, EP400, ZHX1, CDV3, SCAND3, WASF1, ABHD6, FOXP1, CDK5RAP1,
NAT16, POLR2G, LAMB4, PDIA6, GLP1R, CCDC28A, ANKRD2, PAG1, CYB5B, CNOT2, KAT2A, DAW1, SEPHS2, METTL3, RPS5, ARHGAP1, TINF2, TMA7, ALDH4A1, RBMX2, RPAIN, SIRPA, SERPINB6, RHNO1, RGL1,
SEPTIN5, PITPNB, AP3B2, SPATS2L, HSPA5, ADD1, CMPK2, XRCC6, CALR, IMPA1, TAOK1, CSRNP3, DAZAP1, ZNF609, ADGRG1, MTPN, PPARD, TBC1D16, DDHD2, SNRNP25, UBL3, TRA2A, AP3D1, SLC49A4, MAP4,
EML4, ATG4D, KPNA3, PLXNB2, TNNT2, SERINC3, PHKB, SPAG9, EPB41L5, RPL35, GOT2, SORBS1, PTPRT, HOPX, FAM3D, HEMGN, IER2, IMMT, NPDC1, NKAIN4, MIDN, CCNY, ANKRD46, KIF5B, ADRM1,
CYBC1, E7EQL1, USP48, TATDN2, ITGAL, EI24, DNER, H3-3B, IFRD1, IFT43, TST, SUPT5H, ZNF385A, CCAR1, SMS, BPHL, KIF1B, ELOA, SNCA, TMEM243, RPL39, CFAP58, MRPS33, CORO2B, CASTOR3P,
BRD8, CHLSN, SLC4A4, KM-PA-2, NECAP1, MRPL11, AWAT1, PARP2, SCFD1, DHRS7, RIDA, FCHSD2, SHLD2, ATP6V0E1, PDCD10, TMEM126B, NDUFC1, C1D, ARPC1A, EFNB2, TSG101, MKRN2, HDAC8, CERS6, DTX4,
ZNF704, LANCL1, TBCA, ZNF444, JADE2, HIPK1, DKK3, CNIH4, GNB5, CEND1, PSMB7, PTPRF, RUFY1, CREBL2, EIF2AK1, UBC, PDIA3, CHD3, EFCAB13, CELF1, ZER1, HNRNPR, RPL37, TIMMDC1, WNK2,
SLC66A2, TMEM35A, AHSA1, TSC2, HNRNPU, MSRB1, SHFL, SCRN1, SSR4, PGRMC2, SINHCAF, REEP5, EXOC4, MLH1, NAV2, FKBP2, UBE2D3, PMS2, RPS27L, RPL32, CHTOP, ETFRF1, ZBTB38, HLA-E, MAP3K9,
RAB14, POLE3, CYSLTR2, FAM133A, PSMB4, SLC29A3, PCP4, WDR6, TECPR2, THAP12, GNL1, DCAF7, SLCO1C1, RBM39, TMSB10, NELL2, ETFB, TFRC, SLC25A20, SKIC8, SYF2, ARHGEF2, CUEDC2, IQCC, PLS3,
MED23, HACD2, NKAP, SPRED1, SPDYA, CNOT3, OLA1, RAP1B, AGPAT1, PRSS54, ASAP2, UBR3, HMX3, NXF1, BCL7B, ZNF337, XPNPEP3, TRMT11, LIME1, RALBP1, SHISA5, ASCL1, NT5C1B, TRIM33, DCBLD1,
PHLDB1, CYP4F12, COMMD2, HGS, MACIR, NOB1, NCF2, TERF2IP, LDB3, GPM6A, XAGE2, COPS7A, CCDC71, DYRK1A, POLR2J, GCC2, SRSF5, NPC2, LGI3, RNF11, PHYHIP, FAM171A1, MRTFB, ABTB1, GRINA,
NAP1L1, IFT81, IL22RA2, TPI1, BCOR, ADAMTS15, FDFT1, POLRMT, NDRG1, SRSF4, BBX, CTSA, ASIC4, NUP153, NUF2, REEP2, SGCE, MRPL9, NDUFA11, TMSB4Y, PLXNB3, CIDEB, EGFL7, PTPRN, DICER1,
LMAN1L, FMR1, NDUFB7, ZNRF3, ACTL6B, COX7A1, BZW1, DGKZ, DNAH17, IFITM1, DUT, AGAP1, ACTR6, AP2M1, RPS25, FOXA3, UBE4A, PCDHAC2, RANBP9, MRPS34, DRAP1, ATP1A3, PRODH, F8A1, PSMB3,
RAB3GAP2, DNAJC2, CKS2, NUPR1, TIMM17B, KLF14, PPIH, FUNDC1, ST13, TMBIM6, ESD, EXOSC7, CTSH, EIF3K, PRMT1, TOMM40, SF3A1, MCTS1, AGT, HPCAL1, ZCCHC9, PNISR, LEMD2, CCDC186, PYCR1,
TRAPPC8, KHDC4, PBX2, TCFL5, LRRC47, TARBP1, ZYG11A, TECPR1, COL5A3, FLII, CAMK2A, BRD2, FASN, NELFA, KDM4A, ATP2B2, BSN, EIF3G, BRPF1, RBM34, RPL8, KHDRBS2, ABCB9, NMB, PPP1R14A,
LMO3, SATL1, SEC24A, ASH2L, CLIP2, MFAP3L, CRCP, FBL, CNOT7, CDK2AP2, WDR73, KDM2A, APEX1, PGBD2, ASNS, NPRL3, HSPB6, RHBDD2, SEMA3F, WIZ, ASAP1, CC2D1A, ATP6V1A, RFX5, DELE1,
UBE2M, LAMTOR1, HMGXB4, CDK17, FAF2, SPMIP4, PCDH9, KCNG4, YIPF1, CASC3, FAM234B, SNRPD3, TWF1, C2orf42, ADSL, PANK2, RASA4, PDLIM2, ANXA11, SLC43A3, SYTL2, SLC22A17, MAB21L4, FTH1, HRNR,
FEZ1, ITPR1, RAB13, PARK7, SUSD6, JOSD1, RAB2B, TP53BP2, ZDHHC5, GOLPH3, FBXW11, BBS1, ATP10B, ASB8, PHYH, WIPF1, EIF4B, TMEM92, KCNH6, YTHDC2, NDUFS2, HS6ST2, PRPSAP2, NPB, PODXL,
ZNHIT1, POLG, COPS4, USP22, CHUK, SYNJ1, MTCH2, AK7, YES1, RELN, PEX12, DRC2, OS9, SLIT1, UPP1, PLPP7, HSPA2, EFR3A, PNKD, AP3S1, RPL15, KRAS, SLC25A12, USP5, SNCB,
HPN, AKR1A1, PAXBP1, RNF34, RPL38, NEU1, SDHB, MAP7D1, DXO, STMN2, MNMIP1, PLP1, GABRB1, PGBD5, VAPB, RALB, LZIC, CCNP, FOXJ2, CDRT4, NKTR, NMT1, AKTIP, CCNG2, ADAM22,
NARS1, TRA2B, ARFGAP1, C1orf198, SNAPC5, MYL9, VCAM1, RPS17, SLC35A5, CLK1, MISO1, TMCC2, DGKA, JPT1, CAP2, ACSL5, EAPP, HP1BP3, SLC25A44, BBS2, BTBD2, CAP1, POLDIP3, C8orf33, C16orf78,
LMTK3, MBTPS1, HECTD1, IGSF9, NFE2L2, FBXO41, DNAJC8, GJA1, FKBP3, RAB4A, CLNK, GFOD1, FAM81B, HSDL2, PNPO, IDH3A, CHURC1-FNTB, SHMT2, NRIP3, NEIL1, SACK1B, NELFB, UGCG, CYTH2, PIGO,
SMARCA5, LAPTM5, PTGES3, KIAA0232, RPP30, GIT1, CYRIA, RNF10, MAGEH1, ADGRL1, MXRA7, CERT1, RIOX2, EIF6, RAD9A, FAM184A, ZSCAN29, POLR3K, ABAT, NOP56, ADAMTSL3, HDAC6, PLA2G2C, HPRT1, PHC1,
GNS, RSBN1, HADHB, UBR1, HPS6, OGDHL, DHX40, NBAS, IPO7, LRRC40, KLHL2, RETSAT, KIF23, NPTX1, TMPRSS11A, CDK2AP1, PSD4, USP7, SAP30BP, FMOD, TRAM1, PTPRZ1, PSMC3, EIF2AK4, ZNF189,
SERPING1, MMS19, P2RY6, ARHGAP45, AHNAK, PRUNE2, SYNGR1, CNP, SEMA4D, UCHL1, DDIT4, WFS1, ELAVL3, GGCT, CSGALNACT1, COL18A1, BICRAL, VIPAS39, AGR3, C1QL1, TK1, TNFRSF10B, TM9SF4, TMEM219, LDOC1,
FSTL5, MXRA8, COL27A1, KCNJ4, SFPQ, PTPN11, CD83, PNMA1, RNASE1, DDX50, ABCA5, MAPK6, CRACDL, SBF1, SUN1, MARF1, ETFA, PPCS, SERGEF, SPARCL1, S100A5, SRL, CHAC2, RMC1, FEZ2,
TMEM268, HTATSF1, SCNM1, ATAT1, SNRPB, TSPOAP1, RYR2, TTC14, GLDN, GSE1, RABGAP1, ZNRF2, DNASE1, RBCK1, CIRBP, SEC24B, IFT46, GLO1, TNKS, CCDC25, MYO18B, XKR8, ITFG1, RABGGTB, USP46,
ISG15, DENR, INA, LHX2, MRPL48, NSMF, CARNS1, ZNF485, FBXO7, RPLP0, VIM, NCOR2, ATP5F1B, FRA10AC1, YTHDF1, TBC1D22B, BRI3, SAFB2, MYH7B, NXPH4, PTPN13, CUL1, ARHGDIG, IL17RE, PTK2B,
MYL6, TNFRSF21, TIMM8A, LMNA, COL28A1, PCID2, SELENOK, KCNN4, SNX1, ZDHHC8, ARRDC1-AS1, SDF4, FRYL, SELENBP1, GUK1, SMARCAL1, AMPH, HMGA1, CDK14, PSMA1, PALM, IFNAR2, CERKL, PPIP5K2, H1-8,
SLC7A5, SLC39A13, PROSER2, MAP1A, ATG4C, AP5M1, COASY, DHX9, NCAPD3, COPA, TEK, MAPRE1, OGA, PNKP, PFKM, CA14, TRAPPC4, PADI2, SERINC1, FOXH1, PSME2, TMED1, RPS7, PDE8B, RNF126,
PDZRN3, CBFB, HOMER1, DIRC1, SEC16A, RAB23, CD59, SCNN1A, YARS1, LRRIQ3, MRPS18A, DDR1, MYL12B, CTNND1, PTK2, PTPN18, NSFL1C, VAMP7, TPMT, NOM1, BAZ2B, SPOCK2, PRKCB, TMEM98, TUFM,
ALDH1L1, SMARCA2, ARHGDIA, GCA, CLTC, RPL28, BNIP3, CD2, DALRD3, DUSP22, TARS3, MOB4, AS3MT, EIF2S2, APP, STK32C, RANGAP1, PAK1IP1, ACTR1A, FAM174A, GNAI1, DCAF4L1, CAMTA2, INSIG1, DDRGK1,
FAM107B, ARHGAP32, RUNDC3A, AFG2A, LAS1L, UBL5, RFTN1, IGSF5, SH3GLB1, NF2, UBE2G1, DHX29, DCTN2, OGFOD1, PLEKHO1, MED4, BSG, NTRK2, KIF3C, PKIA, PRDX3, ILK, MRM2, PEX11B, CNKSR2,
NFAM1, NFASC, CNGB3, VDAC2, SLC4A3, HOXC13, POM121C, RNASEK-C17orf49, VPS16, NDUFA1, LBR, IGFBP5, BCAN, PLEKHJ1, FBXL7, NDRG3, EBAG9, CSRNP1, EPHB4, NDUFA7, RCOR2, SNRPG, SEC16B, CCK, MOG,
ADAM23, HUWE1, GUSB, GABARAPL3, DYNC1LI1, ATP5MK, PPP4R3B, TARS2, SYT1, DCPH1, HSF2, DNAJB9, SYPL1, TCEAL5, CTCF, APRT, MAN2A1, SNRNP200, SMC5, FIBP, BCL7C, CSNK2B, SMAD3, MEST, FAM229B,
NFATC4, ARSK, GAPVD1, CLASP2, NOS1AP, ZNF710, ROMO1
